NLS-bearing protein import into nucleus
Xenopus tropicalis, Gene Ontology annotations

The directed movement of a protein bearing a nuclear localization signal (NLS) from the cytoplasm into the nucleus, across the nuclear envelope.

Identifier: GO:0006607
Synonyms: NLS-bearing substrate import into cell nucleus; NLS-bearing substrate import into nucleus; NLS-bearing substrate transport from cytoplasm to nucleus; NLS-bearing substrate-nucleus import
Parent terms: is a protein import into nucleus
Aspect: biological process
Evidence codes: IBA biological aspect of ancestor

Genes annotated directly: involved in, IBA (8):
gin1, kpna1, kpna2, kpna3, kpna4, kpna7, nup54, ranbp2
